# chromosome condensation failure

Organism: Caenorhabditis elegans
Source: WormBase phenotype annotations

The progressive compaction of dispersed interphase chromatin into threadlike chromosomes prior to mitotic or meiotic nuclear division, or during apoptosis in eukaryotic cells is abolished.

Genes whose perturbation gives this phenotype (5):
- dss-1 (putative 26S proteasome complex subunit dss-1): (allele) WBPaper00031869
- capg-2 (CAP-G condensin subunit): (RNAi) WBPaper00032450
- brc-2 (DNA repair protein brc-2): (allele) WBPaper00031869
- rad-51 (DNA repair protein RAD51 homolog): (RNAi) WBPaper00003358
- air-1 (Aurora kinase): (RNAi) WBPaper00003325

Identifier: WBPhenotype:0001362
Parent terms: is a chromosome condensation variant
